Organism: Xenopus tropicalis
Source: Gene Ontology annotations
Aspect: biological process
Further genes annotated only to more specific terms: 874
Evidence codes: IBA biological aspect of ancestor

Genes annotated directly (1):
- l2hgdh (L-2-hydroxyglutarate dehydrogenase): involved in, IBA

GO term: small molecule metabolic process
The chemical reactions and pathways involving small molecules, any low molecular weight, monomeric, non-encoded molecule.
Identifier: GO:0044281
Synonyms: small molecule metabolism
Parent terms: is a metabolic process
Child terms with annotated genes: monosaccharide metabolic process (71); alcohol metabolic process (122); one-carbon metabolic process (11); vitamin metabolic process (11); urea metabolic process (4); oxoacid metabolic process (448); small molecule catabolic process (184); small molecule biosynthetic process (224); formaldehyde metabolic process (3); urate metabolic process (2); nucleobase-containing small molecule metabolic process (341); lactam metabolic process (1)
